GO term: purine ribonucleotide biosynthetic process
Species: Macaca mulatta
Database: Gene Ontology annotations
Description: The chemical reactions and pathways resulting in the formation of a purine ribonucleotide, a compound consisting of ribonucleoside (a purine base linked to a ribose sugar) esterified with a phosphate group at either the 3' or 5'-hydroxyl group of the sugar.
Identifier: GO:0009152
Synonyms: purine ribonucleotide anabolism; purine ribonucleotide biosynthesis; purine ribonucleotide formation; purine ribonucleotide synthesis
Parent terms: is a purine nucleotide biosynthetic process; is a purine ribonucleotide metabolic process; is a ribonucleotide biosynthetic process
Child terms with annotated genes: AMP biosynthetic process (13); cAMP biosynthetic process (10); ADP biosynthetic process (5); GMP biosynthetic process (14); cGMP biosynthetic process (11); GTP biosynthetic process (12); IMP biosynthetic process (12); ATP biosynthetic process (33); GDP biosynthetic process (1); 3'-phosphoadenosine 5'-phosphosulfate biosynthetic process (2); XMP biosynthetic process (7); purine ribonucleotide salvage (10)
Aspect: biological process
Evidence codes: IEA electronic annotation

Genes annotated directly (1):
- ADSL (adenylosuccinate lyase): involved in, IEA

Further genes annotated to more specific terms (91):
ALDOA, GUCY1B1, ATP8, GUCY1A1, PAPSS2, ATP5F1A, NME7, ADSS1, ATP5F1C, AK1, GUCY2F, IMPDH2, MIMS2, A0A5F7ZRZ3, PRTFDC1, GUCY2C, APRT, NPPC, ATP5MG, AK2, NME4, STOML2, ATP5PB, GMPS, ADCY4,
A0A5F8A4Z4, COX11, AK3, GUK1, ADCY10, HPRT1, NME2, A0A5F8AJS7, A0A1D5QMD2, ATP5ME, NPPA, ATP5MC1, LOC706691, ADA, GART, ADCY8, GUCY1A2, F6ZYK2, NME3, NME9, ATP5PD, F7ALL9, NME1, AMPD3, AMPD2,
ADCY6, PAPSS1, PAICS, DONSON, ADCY3, ATP6, ATP5F1D, ADCY7, NME5, ADCY1, ATP5MC2, ATP5MC3, NUDT2, PFAS, ADSS2, SLC25A13, DECR2, NPPB, NPR2, A0A5F7ZJD3, LOC699117, ADCY9, TGFB1, LOC698764, ATP5F1E,
ATIC, ATP5F1B, ADK, LOC707476, ADCY5, PPAT, NME6, AK4, IMPDH1, F7GMK9, A0A5F7ZTZ8, GUCY2D, ATP5PF, ADCY2, NPR1, AMPD1
